# fast muscle

Organism: Homo sapiens
Source: Harmonizome dataset TISSUES Text-mining Tissue Protein Expression Evidence Scores
Set type: tissue
Association: protein-tissue associations from automated text-mining of biomedical literature
Measurement: association by text-mining

The paler-colored muscle tissue of some mammals, composed of fast twitch muscle fibers. (BRENDA Tissue and Enzyme Source Ontology, BTO_0002318)

Genes (282):
MYOD1, MYOG, CS, MYBPC1, DNAH8, MYF5, MYF6, PFKM, MSTN, MYH6, ATP2A1, TNNT2, PVALB, FBXO32, MYL1, PYGB, PYGL, PYGM, FBXO25, TPM1, CASQ1, PKLR, MYL3, ACHE, MYRF,
PKM, PAX7, HK1, TNNT3, TRIM63, CASQ2, MYH2, TTN, MYL2, MYBPHL, MDH2, MYH4, MDH1, GPX5, GPX4, TPM2, MYOZ1, GPX1, INS, MB, RFXANK, DMRTA1, AGAP2, FRG1, IGF1,
FRY, MYEF2, SLC16A4, AK1, TNNT1, SLC16A3, ETNPPL, FOXK1, STAC3, GOT2, MYOZ3, RYR1, ATG4B, COX6B2, AMPD3, LIPG, CSRP3, HADH, TNNI2, NRF1, MYL12A, PSMD6, FBP1, FGF6, ADSS2,
SOD2, SLC16A7, COX7C, COX7B, ZFAND5, PPP1R12B, PBX2, NFAT5, CACNA1S, CAT, AMPD1, MGAM, PGAM2, PIK3C2A, UNC45B, PPARD, TRDN, MLC1, SIX1, COX6B1, GAPDH, TRIM55, RPGRIP1L, YIPF1, COLQ,
CD36, GSR, G6PD, COX7A2, SCUBE3, IDH2, COX6A2, ZNF484, LDHB, MBNL3, NME3, NME4, PPARA, COX6C, CHKB, DMD, PAX3, GHR, FOXK2, CTSS, ATG14, LDHA, KRT77, HSPA4, PNMA2,
MYBPC2, APOBEC2, ACTN2, LPL, COL15A1, ATP13A1, QDPR, GOT1, CTSD, MUL1, SMYD1, DACH2, SKI, SNTB2, AMPD2, CA3, MYOZ2, SNTB1, NEB, KMT2E, FADS2, UVRAG, AKAP7, MBNL2, MEGF6,
ACKR1, GSTA3, GSTA4, GSTA2, TNN, RING1, GSTA1, BAG2, SDS, FLII, ACOT7, ATIC, FGF8, MYH8, TPI1, INSR, IL15RA, LDHC, CPT1C, GAS7, CYB5A, PGAM1, MYBPC3, C9, BPGM,
GAA, TRIM32, CHDH, COX4I1, LIPE, HSPA1A, G6PC1, FNDC5, PPARG, ANKRD2, MYL11, FGD1, ATP2A2, CPT1A, FABP3, HSPA8, SHH, NME2, KLK15, PPP3CA, DYSF, IGFBP5, CRYAB, MET, AKT1,
SRL, KRT84, EYA2, TNNI1, NFATC1, RALB, ACP3, OBSCN, TNK2, CALM1, MSH4, GUSB, UTRN, HSPG2, PRKCD, GAPDHS, PANX1, PTGER2, CALM3, CALM2, CTRC, SGCG, CLCN1, HAGH, SLC4A2,
DDX47, ACKR5, SLC2A1, UBIAD1, EIF4EBP1, IGFBP2, TSPAN7, MYH10, FAS, CCNH, BAG1, NMUR2, CKM, HK2, PPARGC1A, CTSL, LCA10, LBR, SLC2A2, SHD, TMEM245, ACADS, SLC2A12, SLC2A5, ADCY4,
ADCY7, ADCY5, DNM1L, ADCY1, ADCY9, ADCY3, SGCA, FOXO1, TNFRSF12A, FOXO4, ADCY10, TST, ADCY8, MFN2, PHGDH, ADCY6, FOXO3, RPS6KB1, GH1, BBOX1, LDB3, FLNC, SMN1, HMX1, PLIN2,
SMN2, MTOR, FBL, AGO2, TFAM, DLK1, FBLL1
